# cytosol (part 5 of 5)

Organism: Arabidopsis thaliana
Source: Gene Ontology annotations
Aspect: cellular component
Evidence codes: HDA high-throughput direct assay; IBA biological aspect of ancestor; IDA direct assay; IEA electronic annotation; IMP mutant phenotype; IPI physical interaction; ISM sequence model; ISS sequence or structural similarity; NAS non-traceable author statement; RCA reviewed computational analysis; TAS traceable author statement

The part of the cytoplasm that does not contain organelles but which does contain other particulate matter, such as protein complexes.

Genes annotated directly, continued:
- VAG2: located in, HDA PMID:28887381
- VAP27-1: located in, HDA PMID:28887381
- VDAC1: located in, HDA PMID:28887381
- VEP1: located in, HDA PMID:25293756; HDA PMID:28887381
- VHA-A: located in, HDA PMID:25293756
- VHA-E2: located in, HDA PMID:28887381
- VIIIA: located in, HDA PMID:25293756
- VIP1: located in, IDA PMID:22452852; IDA PMID:25093810; IDA PMID:27208231
- VIP3 (Transducin/WD40 repeat-like superfamily protein): located in, HDA PMID:25293756
- VLN2: located in, HDA PMID:28887381
- VLN3: located in, HDA PMID:28887381
- VMA10 (vacuolar membrane ATPase 10): located in, HDA PMID:25293756; HDA PMID:28887381
- VPS20.2: located in, IDA PMID:24812106
- VPS24.1: located in, IDA PMID:24812106
- VPS28-1: is active in, IBA | located in, HDA PMID:28887381
- VPS28-2: is active in, IBA | located in, HDA PMID:28887381
- VSR1: located in, HDA PMID:28887381
- VTC4: located in, HDA PMID:25293756; HDA PMID:28887381
- WEB1: is active in, IBA | located in, IDA PMID:20974974
- XERO1: located in, HDA PMID:25005920
- XK-1: is active in, IBA | located in, HDA PMID:25293756
- XK-2: is active in, IBA | located in, IDA PMID:16920870; HDA PMID:25293756
- XRN4: located in, IDA PMID:11106401
- XT1: located in, HDA PMID:28887381
- XT2: located in, HDA PMID:28887381
- Y14: located in, HDA PMID:25293756
- YLMG1-1: located in, HDA PMID:28887381
- YLS2: located in, HDA PMID:28887381
- YUC4: located in, IDA PMID:22233288
- ZFN1: located in, IDA PMID:22232680
- ZTL: is active in, IBA | located in, IDA PMID:10998191

Genes annotated directly: is active in, IBA (359):
ABO1, ACD11, AK-LYS1, AK3, AKR4C10, APT4, APT5, ASN3, AT1G01920, AT1G05350, AT1G10350, AT1G11040, AT1G11110, AT1G11660, AT1G12070, AT1G12150, AT1G13730, AT1G14960, AT1G17160, AT1G20950, AT1G22170, AT1G22430, AT1G22440, AT1G24420, AT1G24610,
AT1G26170, AT1G29840, AT1G30990, AT1G31440, AT1G32780, AT1G45545, AT1G47845, AT1G48120, AT1G48430, AT1G48900, AT1G49180, AT1G50390, AT1G50670, AT1G51720, AT1G56190, AT1G58070, AT1G59725, AT1G59960, AT1G61150, AT1G62450, AT1G63290, AT1G64710, AT1G66080, AT1G67900, AT1G69250,
AT1G70570, AT1G73230, AT1G76140, AT1G76550, AT1G77730, AT2G02770, AT2G03640, AT2G05140, AT2G15910, AT2G18110, AT2G18410, AT2G18600, AT2G19550, AT2G20280, AT2G20550, AT2G20560, AT2G20790, AT2G21550, AT2G23070, AT2G31810, AT2G32350, AT2G38025, AT2G38370, AT2G38660, AT2G40480,
AT2G41760, AT2G46520, AT3G02280, AT3G02910, AT3G03010, AT3G03773, AT3G05540, AT3G07250, AT3G07670, AT3G07690, AT3G08910, AT3G08960, AT3G13190, AT3G16990, AT3G17340, AT3G18770, AT3G18940, AT3G21660, AT3G22980, AT3G25570, AT3G26040, AT3G26115, AT3G26460, AT3G26730, AT3G26750,
AT3G30280, AT3G42850, AT3G47160, AT3G47940, AT3G49990, AT3G51270, AT3G51720, AT3G52260, AT3G55540, AT3G56270, AT3G56420, AT3G56570, AT3G57470, AT3G59020, AT3G61480, AT3G61960, AT4G00600, AT4G02610, AT4G03360, AT4G03370, AT4G05230, AT4G05240, AT4G05250, AT4G05260, AT4G05310,
AT4G09300, AT4G10130, AT4G13720, AT4G15390, AT4G17210, AT4G17620, AT4G22110, AT4G23590, AT4G24830, AT4G28410, AT4G28420, AT4G28480, AT4G29630, AT4G32580, AT4G32900, AT4G33070, AT4G33390, AT4G34270, AT4G34670, AT4G35910, AT4G36390, AT4G39670, AT4G39795, AT5G01320, AT5G01390,
AT5G01670, AT5G06110, AT5G10920, AT5G14470, AT5G14580, AT5G15950, AT5G19350, AT5G23970, AT5G24760, AT5G25230, AT5G25530, AT5G28310, AT5G28350, AT5G41350, AT5G42250, AT5G42880, AT5G43960, AT5G45620, AT5G46630, AT5G46720, AT5G47800, AT5G47980, AT5G49500, AT5G50110, AT5G55860,
AT5G58110, AT5G60980, AT5G61140, AT5G62420, AT5G64380, AT5G66810, AT7SL-1, ATB BETA, AtCDC48C, ATG13, ATG3, ATHSRP54A, ATHXK4, AtkdsA1, ATKDSA2, ATR2, AUG1, B ALPHA, B73, BCAT7, BTF3, BUD2, CARAB-AK-LYS, ChlAKR, CKA1,
CKA2, CKA3, CR88, DFB, DFC, DIN9, EMB1030, EMB1144, EMB2024, EMB2369, EMB2785, EMB3127, ERF1-1, ERF1-2, EVE1, F2KP, FBA1, FBA2, FKF1, FPS2, GAD, GAD3, GAD4, GAD5, GalAK,
GAPCP-1, GAPCP-2, GCN2, GDI, GLCAK, GLTP1, GLTP2, GLTP3, GLY1, GPDHp, HEMB1, hemb2, HGPT, HKL1, HKL3, HSD1, HSD2, HSD3, HSD4, HSD5, HSD6, HSD7, HSP81-2, Hsp81.4, HXK1,
HXK2, HXK3, ILA, J2, LOG9, LSMT-L, maMYB, MAP1A, MAPKKK6, MEE31, MEE5, MEE50, MEE51, MIND, MLP329, MS3, MT2A, MT2B, NAPRT1, NAPRT2, NFS1, NHL25, NMT2, ORP1A, ORP1B,
ORP1C, ORP1D, ORP2A, ORP2B, ORP3B, ORP4A, ORP4B, ORP4C, PAB2, PAB3, PAB6, PAB7, PANK1, PANK2, PBB2, PBC1, PBC2, PDC3, PDE345, PEN2, PEN3, PER1, PMI15, PP2A-4, PP7,
PPC4, PTAC14, PTEN1, PUR5, PYD2, RAD23A, RAD23B, RBP45A, RBP45B, RBP47A, RBP47C, RBP47C', RCE1, REP, RHD1, RIBA3, RPE, SAD2, SAMDC, SCN1, SCP2, SDE3, SDG40, SERAT2;2, SKB1,
SOS4, SPDS3, SVR3, TAT3, TH8, THA1, THY-1, THY-2, TO2, TOP6B, TRP1, TRXF2, TSA1, UBP1, UBP15, UBP16, UBP17, UBP18, UBP19, UBP2, UBP21, UBP23, UBP24, UBP25, UBP26,
UBP27, UBP3, UBP4, UGE3, UGE5, UNE18, VAT1, VPS9A, VPS9B

Genes annotated directly: located in, IEA (174):
AT1G56700, CNX5, HP6, AT1G66530, AT2G25350, PMSR1, RDUF1, AT4G35380, AT1G53880, TRS120, AT1G50120, VPS26A, ENGase85A, AT2G32415, AT3G15920, GNL2, GSTF5, AT3G56300, GSTU25, AT5G20890, CM2, ERD9, AT2G20930, EIF2 ALPHA, AT1G48550,
PID, ACC1, RDUF2, NS2, AT1G32410, VPS54, AT1G52191, ATGSTF13, AT3G01310, AT2G18740, AT2G19240, CLH2, GSTL1, AT1G29880, GSTF14, AT5G21050, CKX7, AT1G50970, HMGB3, AT1G72550, ADL6, GSTU15, AT2G30730, AT5G64830, SYNC3,
MSRB8, AT1G20580, AT3G61010, AT1G35420, GSTU7, HIT1, MIPS1, AT3G16175, AT1G72340, AT5G61970, AHP1, GSTU8, AT4G38200, AT1G28350, GNL1, CLUB, AT2G29590, WAG1, AT1G15290, GSTU11, RABH1d, CLH1, PAH1, VPS35B, GSTU18,
ACLA-2, GSTU28, CCS, AT3G02270, GSTU21, GSTF11, HMGB4, RABH1e, AT1G53900, PLC4, THI1, AHP5, AUL1, ATX1, AT2G27900, AT4G02220, AT4G39280, CNX7, VPS26B, SNX1, MSRB5, AT5G44150, RUP1, AT4G38930, AHP4,
AT1G48220, VPS35C, PLC5, AT5G15070, GSTU3, ACC2, AT1G71300, POK, GSTU2, TWN2, WAG2, AT5G19485, AT4G36520, GSTU14, RABH1a, GSTU26, GSTZ2, GSTU9, SmD3, ENGase85B, DGK4, AT2G34970, AT2G33840, AT4G29950, AT5G38640,
GSTU6, AT1G09620, AT3G60860, EIF2 BETA, RST1, RUP2, AT5G19710, PAH2, GSTU10, RHM1, PMSR2, HMGB2, AT4G18300, GSTU1, CYCB1;5, GSTF4, AT1G80500, NUP1, AT5G57210, HSP101, VPS35A, AMY2, GSTF12, PRMT3, AT5G03430,
MKP1, AT2G45695, AT5G64090, GSTU22, GSTZ1, GSTU4, PEL3, AT3G25400, MSRB6, AT4G02030, ROH1, AT5G36270, AT4G32160, AHP3, GSTU27, UFD1, MSRB4, AT1G21660, ROPGEF1, AT2G44070, AT3G61113, GSTU23, ATI1, AT3G07300

Genes annotated directly: is active in, IBA | located in, IEA (25):
PEX5, AT4G30540, AT3G09960, PEX6, AT2G23960, AT4G29620, AT2G43760, AT5G58410, AT4G29580, AT5G62290, AT3G26490, AT4G29650, AT4G29640, AT3G54250, AT3G02760, AT4G29570, AT4G29600, PP2A, PEX7, RCN1, FBA7, AT4G29610, AT2G23970, LOG6, PEX1

Shown not to apply (447):
- AAE17: located in, RCA PMID:21166475
- AAE3 : located in, RCA PMID:21166475
- AARE : located in, RCA PMID:21166475
- AAT: located in, RCA PMID:21166475
- ABH1 (ARM repeat superfamily protein): located in, RCA PMID:21166475
- ACD2 : located in, RCA PMID:21166475
- ACO3 : located in, RCA PMID:21166475
- ACS : located in, RCA PMID:21166475
- ACT2 : located in, RCA PMID:21166475
- ACT3 : located in, RCA PMID:21166475
- ACX1 : located in, RCA PMID:21166475
- ACX4 : located in, RCA PMID:21166475
- ADSS: located in, RCA PMID:21166475
- AGD2: located in, RCA PMID:21166475
- AGD9: located in, RCA PMID:21166475
- AGO4: located in, RCA PMID:21166475
- AlaAT1: located in, RCA PMID:21166475
- ALAAT2: located in, RCA PMID:21166475
- ALDH10A9 : located in, RCA PMID:21166475
- ALP: located in, RCA PMID:21166475
- ANNAT1 : located in, RCA PMID:21166475
- AOAT2 : located in, RCA PMID:21166475
- APS1: located in, RCA PMID:21166475
- APX3: located in, RCA PMID:21166475
- ARD1 : located in, RCA PMID:21166475
- ARF1: located in, RCA PMID:21166475
- ARF1A1C : located in, RCA PMID:21166475
- ARFA1B: located in, RCA PMID:21166475
- ARFA1D: located in, RCA PMID:21166475
- ARFA1E : located in, RCA PMID:21166475
- ARLA1D (ADP-ribosylation factor-like A1D): located in, RCA PMID:21166475
- ASE2: located in, RCA PMID:21166475
- ASP3 : located in, RCA PMID:21166475
- ASP5: located in, RCA PMID:21166475
- AT1G02305: located in, RCA PMID:21166475
- AT1G03220: located in, RCA PMID:21166475
- AT1G06650: located in, RCA PMID:21166475
- AT1G07660 : located in, RCA PMID:21166475
- AT1G07820 : located in, RCA PMID:21166475
- AT1G07930: located in, RCA PMID:21166475
- AT1G07940: located in, RCA PMID:21166475
- AT1G09010 (glycoside hydrolase family 2 protein): located in, RCA PMID:21166475
- AT1G10590: located in, RCA PMID:21166475
- AT1G18470: located in, RCA PMID:21166475
- AT1G20760: located in, RCA PMID:21166475
- AT1G20970: located in, RCA PMID:21166475
- AT1G24881: located in, RCA PMID:21166475
- AT1G25055: located in, RCA PMID:21166475
- AT1G25211: located in, RCA PMID:21166475
- AT1G30470: located in, RCA PMID:21166475
- AT1G30630: located in, RCA PMID:21166475
- AT1G31440 : located in, RCA PMID:21166475
- AT1G33120
- AT1G33590: located in, RCA PMID:21166475
- AT1G34030 : located in, RCA PMID:21166475
- AT1G41880
- AT1G45000: located in, RCA PMID:21166475
- AT1G48860: located in, RCA PMID:21166475
- AT1G52450: located in, RCA PMID:21166475
- AT1G56190 : located in, RCA PMID:21166475
- AT1G67430
- AT1G67680: located in, RCA PMID:21166475
- AT1G70770: located in, RCA PMID:21166475
- AT1G71410: located in, RCA PMID:21166475
- AT1G72160: located in, RCA PMID:21166475
- AT1G73180: located in, RCA PMID:21166475
- AT1G74060
- AT1G74270
- AT1G75510: located in, RCA PMID:21166475
- AT1G76140 : located in, RCA PMID:21166475
- AT1G76810: located in, RCA PMID:21166475
- AT1G77540: located in, RCA PMID:21166475
- AT1G77550: located in, RCA PMID:21166475
- AT1G77940
- AT1G78830 (Curculin-like (mannose-binding) lectin family protein): located in, RCA PMID:21166475
- AT2G01690: located in, RCA PMID:21166475
- AT2G02400: located in, RCA PMID:21166475
- AT2G05220
- AT2G05920: located in, RCA PMID:21166475
- AT2G07360 (SH3 domain-containing protein): located in, RCA PMID:21166475
- AT2G17930: located in, RCA PMID:21166475
- AT2G30050: located in, RCA PMID:21166475
- AT2G31670: located in, RCA PMID:21166475
- AT2G32240: located in, RCA PMID:21166475
- AT2G40360: located in, RCA PMID:21166475
- AT2G40590
- AT2G41380: located in, RCA PMID:21166475
- AT2G45290 : located in, RCA PMID:21166475
- AT2G45300: located in, RCA PMID:21166475
- AT2G47250: located in, RCA PMID:21166475
- AT2G47640 : located in, RCA PMID:21166475
- AT3G02880 : located in, RCA PMID:21166475
- AT3G03920: located in, RCA PMID:21166475
- AT3G06530: located in, RCA PMID:21166475
- AT3G10090 : located in, RCA PMID:21166475
- AT3G10610 : located in, RCA PMID:21166475
- AT3G11130 : located in, RCA PMID:21166475
- AT3G11500 : located in, RCA PMID:21166475
- AT3G11510 : located in, RCA PMID:21166475
- AT3G11630 : located in, RCA PMID:21166475
- AT3G11964: located in, RCA PMID:21166475
- AT3G14067 : located in, RCA PMID:21166475
- AT3G14100: located in, RCA PMID:21166475
- AT3G15010: located in, RCA PMID:21166475
- AT3G15180: located in, RCA PMID:21166475
- AT3G15460: located in, RCA PMID:21166475
- AT3G18600: located in, RCA PMID:21166475
- AT3G23620: located in, RCA PMID:21166475
- AT3G23660: located in, RCA PMID:21166475
- AT3G23750: located in, RCA PMID:21166475
- AT3G23940: located in, RCA PMID:21166475
- AT3G26380: located in, RCA PMID:21166475
- AT3G26720: located in, RCA PMID:21166475
- AT3G28940 : located in, RCA PMID:21166475
- AT3G45030 : located in, RCA PMID:21166475
- AT3G45930 : located in, RCA PMID:21166475
- AT3G46320 : located in, RCA PMID:21166475
- AT3G50590 : located in, RCA PMID:21166475
- AT3G52500: located in, RCA PMID:21166475
- AT3G52580 : located in, RCA PMID:21166475
- AT3G53430 : located in, RCA PMID:21166475
- AT3G53730 : located in, RCA PMID:21166475
- AT3G54440 : located in, RCA PMID:21166475
- AT3G55750 : located in, RCA PMID:21166475
- AT3G56340 : located in, RCA PMID:21166475
- AT3G56460 : located in, RCA PMID:21166475
- AT3G58510 : located in, RCA PMID:21166475
- AT3G58610 : located in, RCA PMID:21166475
- AT3G58660: located in, RCA PMID:21166475
- AT3G58700 : located in, RCA PMID:21166475
- AT3G60245 : located in, RCA PMID:21166475
- AT3G60750 : located in, RCA PMID:21166475
- AT3G61240: located in, RCA PMID:21166475
- AT3G62560: located in, RCA PMID:21166475
- AT3G62840 : located in, RCA PMID:21166475
- AT3G63400: located in, RCA PMID:21166475
- AT4G02340: located in, RCA PMID:21166475
- AT4G02840: located in, RCA PMID:21166475
- AT4G02930 : located in, RCA PMID:21166475
- AT4G11380 : located in, RCA PMID:21166475
- AT4G13010 : located in, RCA PMID:21166475
- AT4G14300 : located in, RCA PMID:21166475
- AT4G15000 : located in, RCA PMID:21166475
- AT4G16155 : located in, RCA PMID:21166475
- AT4G16660 : located in, RCA PMID:21166475
- AT4G17390 : located in, RCA PMID:21166475
- AT4G19150: located in, RCA PMID:21166475
- AT4G22285: located in, RCA PMID:21166475
- AT4G22350: located in, RCA PMID:21166475
- AT4G24840: located in, RCA PMID:21166475
- AT4G30330: located in, RCA PMID:21166475
- AT4G30800
- AT4G30990: located in, RCA PMID:21166475
- AT4G31880: located in, RCA PMID:21166475
- AT4G32285 : located in, RCA PMID:21166475
- AT4G32580 : located in, RCA PMID:21166475
- AT4G32760: located in, RCA PMID:21166475
- AT4G36195 (Serine carboxypeptidase S28 family protein): located in, RCA PMID:21166475
- AT4G38890: located in, RCA PMID:21166475
- AT5G03850 : located in, RCA PMID:21166475
- AT5G04800
- AT5G07090
- AT5G08300 : located in, RCA PMID:21166475
- AT5G08670: located in, RCA PMID:21166475
- AT5G08680: located in, RCA PMID:21166475
- AT5G08690: located in, RCA PMID:21166475
- AT5G09510
- AT5G11720: located in, RCA PMID:21166475
- AT5G13030 : located in, RCA PMID:21166475
- AT5G15550: located in, RCA PMID:21166475
- AT5G16590: located in, RCA PMID:21166475
- AT5G17440: located in, RCA PMID:21166475
- AT5G17980: located in, RCA PMID:21166475
- AT5G20000: located in, RCA PMID:21166475
- AT5G20160: located in, RCA PMID:21166475
- AT5G20950: located in, RCA PMID:21166475
- AT5G22440
- AT5G23400: located in, RCA PMID:21166475
- AT5G24240: located in, RCA PMID:21166475
- AT5G24710: located in, RCA PMID:21166475
- AT5G25754: located in, RCA PMID:21166475
- AT5G25757: located in, RCA PMID:21166475
- AT5G27120: located in, RCA PMID:21166475
- AT5G28900: located in, RCA PMID:21166475
- AT5G35160: located in, RCA PMID:21166475
- AT5G35180: located in, RCA PMID:21166475
- AT5G35680: located in, RCA PMID:21166475
- AT5G36790: located in, RCA PMID:21166475
- AT5G43310: located in, RCA PMID:21166475
- AT5G44500: located in, RCA PMID:21166475
- AT5G45775 : located in, RCA PMID:21166475
- AT5G47690: located in, RCA PMID:21166475
- AT5G51530: located in, RCA PMID:21166475
- AT5G52650 (RNA binding Plectin/S10 domain-containing protein)
- AT5G53480: located in, RCA PMID:21166475
- AT5G55660: located in, RCA PMID:21166475
- AT5G59690 : located in, RCA PMID:21166475
- AT5G59840: located in, RCA PMID:21166475
- AT5G59850
- AT5G59970 : located in, RCA PMID:21166475
- AT5G60390: located in, RCA PMID:21166475
- AT5G61950: located in, RCA PMID:21166475
- AT5G62300 : located in, RCA PMID:21166475
- AT5G64270: located in, RCA PMID:21166475
- AT5G65620: located in, RCA PMID:21166475
- AT5G65760: located in, RCA PMID:21166475
- ATERDJ2A (DnaJ / Sec63 Brl domains-containing protein): located in, RCA PMID:21166475
- ATG2 : located in, RCA PMID:21166475
- AUD1: located in, RCA PMID:21166475
- AVP1: located in, RCA PMID:21166475
- BAG7: located in, RCA PMID:21166475
- BCAT3: located in, RCA PMID:21166475
- BGAL1 : located in, RCA PMID:21166475
- BGAL9: located in, RCA PMID:21166475
- BGLU15: located in, RCA PMID:21166475
- BIP2: located in, RCA PMID:21166475
- BSL1 : located in, RCA PMID:21166475
- BSL2: located in, RCA PMID:21166475
- BSL3 (BRI1 suppressor 1 (BSU1)-like 3): located in, RCA PMID:21166475
- c-NAD-MDH1 : located in, RCA PMID:21166475
- CAC2: located in, RCA PMID:21166475
- CAM1: located in, RCA PMID:21166475
- CAM2 : located in, RCA PMID:21166475
- CAM3 : located in, RCA PMID:21166475
- CAM4 : located in, RCA PMID:21166475
- CAM5 : located in, RCA PMID:21166475
- CAM6 : located in, RCA PMID:21166475
- CAM7 : located in, RCA PMID:21166475
- CARA: located in, RCA PMID:21166475
- CARB: located in, RCA PMID:21166475
- CAT1 : located in, RCA PMID:21166475
- CAT2 : located in, RCA PMID:21166475
- CB5-E: located in, RCA PMID:21166475
- CCR1 : located in, RCA PMID:21166475
- CEL3: located in, RCA PMID:21166475
- CHR17: located in, RCA PMID:21166475
- CLASP: located in, RCA PMID:21166475
- CLPC1: located in, RCA PMID:21166475
- CLPP4: located in, RCA PMID:21166475
- CPK6 : located in, RCA PMID:21166475
- CPN20: located in, RCA PMID:21166475
- CPN60A
- CPN60B
- Cpn60beta2
- CR88 : located in, RCA PMID:21166475
- CRT1a: located in, RCA PMID:21166475
- CSI1 : located in, RCA PMID:21166475
- CSY1: located in, RCA PMID:21166475
- CSY3 : located in, RCA PMID:21166475
- CYTC-2 : located in, RCA PMID:21166475
- DDB1B : located in, RCA PMID:21166475
- DET3: located in, RCA PMID:21166475
- DHNAT1: is active in, IBA
- DHNAT2: is active in, IBA
- DRP3A : located in, RCA PMID:21166475
- DRT101: located in, RCA PMID:21166475
- ECHIA: located in, RCA PMID:21166475
- ECT3 (evolutionarily conserved C-terminal region 3): located in, RCA PMID:21166475
- EDA9: located in, RCA PMID:21166475
- emb1027 : located in, RCA PMID:21166475
- EMB2024 : located in, RCA PMID:21166475
- EMB2765 (P-loop containing nucleoside triphosphate hydrolases superfamily protein): located in, RCA PMID:21166475
- EMB3147: located in, RCA PMID:21166475
- ERMO2 : located in, RCA PMID:21166475
- EXLA1: located in, RCA PMID:21166475
- EXO: located in, RCA PMID:21166475
- FIB1: located in, RCA PMID:21166475
- FNR2: located in, RCA PMID:21166475
- FQR1 : located in, RCA PMID:21166475
- FSD1 : located in, RCA PMID:21166475
- GAPA : located in, RCA PMID:21166475
- GAPA-2: located in, RCA PMID:21166475
- GAPB: located in, RCA PMID:21166475
- GCP2: located in, RCA PMID:21166475
- GGP3 : located in, RCA PMID:21166475
- GGT1 : located in, RCA PMID:21166475
- GlcNAc1pUT2: located in, RCA PMID:21166475
- GLT1: located in, RCA PMID:21166475
- GOS11: located in, RCA PMID:21166475
- GOS12: located in, RCA PMID:21166475
- GOX1 : located in, RCA PMID:21166475
- GOX3: located in, RCA PMID:21166475
- GR1 : located in, RCA PMID:21166475
- GRF7 : located in, RCA PMID:21166475
- GRF8 : located in, RCA PMID:21166475
- GS1 : located in, RCA PMID:21166475
- HA2: located in, RCA PMID:21166475
- HIR1: located in, RCA PMID:21166475
- HIS4 : located in, RCA PMID:21166475
- HIT1 : located in, RCA PMID:21166475
- HIT3 : located in, RCA PMID:21166475
- HOL3 : located in, RCA PMID:21166475
- HSC70-1 : located in, RCA PMID:21166475
- HSP60 : located in, RCA PMID:21166475
- IBR3: located in, RCA PMID:21166475
- ILA : located in, RCA PMID:21166475
- IMD3 : located in, RCA PMID:21166475
- KAB1: located in, RCA PMID:21166475
- LACS4: located in, RCA PMID:21166475
- LBA1 : located in, RCA PMID:21166475
- LOS4 : located in, RCA PMID:21166475
- LPD1 : located in, RCA PMID:21166475
- LTA2 : located in, RCA PMID:21166475
- MAB1: located in, RCA PMID:21166475
- MDAR1 : located in, RCA PMID:21166475
- MDAR6: located in, RCA PMID:21166475
- MEE32: located in, RCA PMID:21166475
- MEE5 : located in, RCA PMID:21166475
- MFP2 : located in, RCA PMID:21166475
- MIRO1: located in, RCA PMID:21166475
- mMDH1: located in, RCA PMID:21166475
- mMDH2 : located in, RCA PMID:21166475
- MST1 : located in, RCA PMID:21166475
- mtHsc70-1 : located in, RCA PMID:21166475
- MTO3 : located in, RCA PMID:21166475
- NAP57 : located in, RCA PMID:21166475
- NDPK3 : located in, RCA PMID:21166475
- NF-YC3: located in, RCA PMID:21166475
- NIR1 (nitrite reductase 1): located in, RCA PMID:21166475
- NOP56: located in, RCA PMID:21166475
- NRPA1: located in, RCA PMID:21166475
- NSN1: located in, RCA PMID:21166475
- NUA: located in, RCA PMID:21166475
- NUC-L1: located in, RCA PMID:21166475
- OST1 : located in, RCA PMID:21166475
- OTC: located in, RCA PMID:21166475
- PAP25: located in, RCA PMID:21166475
- PATL1: located in, RCA PMID:21166475
- PATL2: located in, RCA PMID:21166475
- PBC2 : located in, RCA PMID:21166475
- PCNA1 : located in, RCA PMID:21166475
- PCNA2: located in, RCA PMID:21166475
- PDH-E1 ALPHA: located in, RCA PMID:21166475
- PDS1 : located in, RCA PMID:21166475
- PFL : located in, RCA PMID:21166475
- PFN2 : located in, RCA PMID:21166475
- PGIP1: located in, RCA PMID:21166475
- PGIP2: located in, RCA PMID:21166475
- PGLP1: located in, RCA PMID:21166475
- PGM : located in, RCA PMID:21166475
- PGY2
- PHOS32: located in, RCA PMID:21166475
- PHS1 : located in, RCA PMID:21166475
- PKP-ALPHA: located in, RCA PMID:21166475
- PKP-BETA1: located in, RCA PMID:21166475
- PKT3 (peroxisomal 3-ketoacyl-CoA thiolase 3): located in, RCA PMID:21166475
- PLAT1: located in, RCA PMID:21166475
- PMD2: located in, RCA PMID:21166475
- PMI1 : located in, RCA PMID:21166475
- POLA2: located in, RCA PMID:21166475
- POP2 : located in, RCA PMID:21166475
- PP2A-1 : located in, RCA PMID:21166475
- PP2A-2 : located in, RCA PMID:21166475
- PP2AA3 : located in, RCA PMID:21166475
- PPa5 : located in, RCA PMID:21166475
- PPa6: located in, RCA PMID:21166475
- PPDK : located in, RCA PMID:21166475
- PPI1 : located in, RCA PMID:21166475
- PRK: located in, RCA PMID:21166475
- PRL: located in, RCA PMID:21166475
- PRXCB : located in, RCA PMID:21166475
- PSAT: located in, RCA PMID:21166475
- PTP1: located in, RCA PMID:21166475
- PUM1: located in, RCA PMID:21166475
- PUM24: located in, RCA PMID:21166475
- RAB1A: located in, RCA PMID:21166475
- RABA1d: located in, RCA PMID:21166475
- RABA1f: located in, RCA PMID:21166475
- RABE1b: located in, RCA PMID:21166475
- RACK1C_AT : located in, RCA PMID:21166475
- RAN2: located in, RCA PMID:21166475
- RAN3: located in, RCA PMID:21166475
- RD21A: located in, RCA PMID:21166475
- RGP2 : located in, RCA PMID:21166475
- RLK902 : located in, RCA PMID:21166475
- RPL10B
- RPL16B : located in, RCA PMID:21166475
- RPL18AA: located in, RCA PMID:21166475
- RPL23AB : located in, RCA PMID:21166475
- RPS11-BETA
- RPS13A : located in, RCA PMID:21166475
- RPS15A
- RPS18C : located in, RCA PMID:21166475
- RPT2a: located in, RCA PMID:21166475
- RS27A
- RS2Z33: located in, RCA PMID:21166475
- RSZ22: located in, RCA PMID:21166475
- SAG24 (senescence associated gene 24)
- SAM-2 : located in, RCA PMID:21166475
- SAP130a : located in, RCA PMID:21166475
- SAP130b : located in, RCA PMID:21166475
- SAR2: located in, RCA PMID:21166475
- SC3: located in, RCA PMID:21166475
- SDRB: located in, RCA PMID:21166475
- SEC10 : located in, RCA PMID:21166475
- SEC15B : located in, RCA PMID:21166475
- SEC3A : located in, RCA PMID:21166475
- SEC3B: located in, RCA PMID:21166475
- SGR4: located in, RCA PMID:21166475
- SHD : located in, RCA PMID:21166475
- SHM3: located in, RCA PMID:21166475
- SIR (sulfite reductase): located in, RCA PMID:21166475
- sks5 (SKU5 similar 5): located in, RCA PMID:21166475
- SKU5 : located in, RCA PMID:21166475
- SMT1: located in, RCA PMID:21166475
- SMT2: located in, RCA PMID:21166475
- SNRK2.10 : located in, RCA PMID:21166475
- SNRK2.3: located in, RCA PMID:21166475
- SNRK2.9: located in, RCA PMID:21166475
- SOUL-1 (SOUL heme-binding family protein): located in, RCA PMID:21166475
- SOX : located in, RCA PMID:21166475
- SPK1: located in, RCA PMID:21166475
- SPS2F: located in, RCA PMID:21166475
- SPT16: located in, RCA PMID:21166475
- STV1 : located in, RCA PMID:21166475
- SUS2 : located in, RCA PMID:21166475
- SYP132: located in, RCA PMID:21166475
- SYP32: located in, RCA PMID:21166475
- TFIIS: located in, RCA PMID:21166475
- TH1: is active in, IBA
- TIL : located in, RCA PMID:21166475
- TOM20-2
- TPP2 : located in, RCA PMID:21166475
- TRA2: located in, RCA PMID:21166475
- TUA3 : located in, RCA PMID:21166475
- TUA5: located in, RCA PMID:21166475
- TUBG1: located in, RCA PMID:21166475
- TUF : located in, RCA PMID:21166475
- UAP56a : located in, RCA PMID:21166475
- UAP56b: located in, RCA PMID:21166475
- UBC4: located in, RCA PMID:21166475
- UBP1A: located in, RCA PMID:21166475
- UBP1B: located in, RCA PMID:21166475
- UBQ7 (ubiquitin 7)
- UNE18 : located in, RCA PMID:21166475
- UNE5 : located in, RCA PMID:21166475
- UPL1 : located in, RCA PMID:21166475
- UPL2 : located in, RCA PMID:21166475
- UXS4: located in, RCA PMID:21166475
- VAB1: located in, RCA PMID:21166475
- VAB3 : located in, RCA PMID:21166475
- VHA-A : located in, RCA PMID:21166475
- VIK: located in, RCA PMID:21166475
- VLN2 : located in, RCA PMID:21166475
- VPS54 : located in, RCA PMID:21166475
- WPP1: located in, RCA PMID:21166475
- XYL1: located in, RCA PMID:21166475

Complexes and other annotated entities (1):
- EDS1-PAD4 complex, variant EDS1: located in, IDA PMID:16040633

Further genes annotated to more specific terms (213):
AT3G48960, AT1G77940, AT5G35530, AT5G20290, AT3G06700, AT5G48760, AT5G09500, AT2G39390, AT5G09340, AT5G60670, PEL1, TGG2, RPS28, AT2G16360, AT5G51610, AT1G33850, AT1G48830, BGLU44, AT5G27770, GS2, AT2G37190, AT1G11860, AT1G52300, PGY1, AT5G12220,
AT2G04390, UBQ12, AT1G70600, CPN60A, rps3, AT5G47700, AT2G37600, AT4G39200, MCCA, AT3G49460, AT2G05220, AT1G15930, SAG24, AT2G27720, AT1G07070, AT2G20450, AT2G19730, AT3G28500, AT1G53930, AT5G59850, AT3G61111, AT1G18540, AT5G18380, SUFE2, AT5G26360,
AT2G32220, AT5G61170, AT2G19750, AT1G56045, AT2G45710, AT5G40040, AT4G34555, AT1G58684, AT5G63070, AT4G25090, MT1C, AT5G22440, AT1G58983, AT5G15750, AT3G55170, RPL3B, AT1G74270, AT5G24510, AT2G36160, AT2G47570, AT5G28060, AT5G04800, TPR8, AT1G26880, AT1G27400,
AT5G15200, EMB3003, RBCS2B, AT1G25260, RS27A, AT4G26230, RBCS1A, UBQ9, AT5G57290, AT5G02610, AT1G67430, XW6, AT5G55070, ZFP6, RPS6, Cpn60beta2, AT1G57860, AT5G02870, AT5G58420, rps15ab, AT5G07090, rbcL, AT1G53950, emb1473, AT1G36240,
RPS10B, UBQ3, UBQ13, AT1G74050, AT2G25210, AT2G21580, rpl14, RPS15, AT2G31610, AT1G29965, PLDGAMMA2, AT5G11080, RP1, AT2G19740, AT5G09510, AT2G32060, AT1G80750, AT2G40010, AT5G23900, AT2G27535, AT1G59359, rpl23, AT5G27850, AT5G09490, AT5G56710,
RNR1, AT1G09590, EMB3136, RPL27AB, TRFL3, AT5G52650, AT4G30800, AT2G09990, RPS5B, AT4G29410, ROL5, AT5G59240, rps15ae, AT1G53945, TGG1, AT1G76170, AT3G08520, AT4G31985, RPSAb, ENO1, AT2G27710, AT5G27330, RPL23AA, EMB2296, AT2G36170,
AT5G56670, AT5G02450, AT3G56020, RBCS3B, AT1G09220, AT5G47930, AT1G09690, EMB3010, AT3G58390, AT2G17360, AT1G74060, VSP2, AT1G08360, AT5G16130, AT5G46430, AT4G36130, KCS1, AT5G25270, AT1G33120, AT2G40510, RPL24A, AT1G57660, AT1G24510, AT1G02830, RNR2A,
AT5G02960, AT2G40590, AT5G43640, AT2G01250, AT1G41880, AT5G16070, CBL2, AT1G12960, RPS11-BETA, AT3G06680, PRPL11, AT2G44860, AT3G15200, AT5G39850, AT4G29390, AT4G16030, AT1G15250, TOM20-2, CPN60B, AT1G53980, PGY2, AT2G40205, AT3G14410, AT3G04230, SAC52,
RPL4, UBQ7, RPL5B, AT5G67510, AT2G39590, P40, RPS15A, UBQ4, AT3G11120, AT2G34480, AT5G15520, RPL10B, RPL34

Identifier: GO:0005829
Parent terms: is a cellular anatomical structure; part of cytoplasm
Child terms with annotated genes: phosphopyruvate hydratase complex (3); chaperonin-containing T-complex (9); ribonucleoside-diphosphate reductase complex (2); cytosolic ribosome (328); cytosolic proteasome complex (1); ER membrane insertion complex (3); Las1 complex (1); molybdopterin adenylyltransferase complex (1); sulfurtransferase complex (5)
